GO term: positive regulation of gluconeogenesis
Species: Sus scrofa
Database: Gene Ontology annotations
Description: Any process that activates or increases the frequency, rate or extent of gluconeogenesis.
Identifier: GO:0045722
Synonyms: up regulation of gluconeogenesis; up-regulation of gluconeogenesis; upregulation of gluconeogenesis
Parent terms: is a regulation of gluconeogenesis; is a positive regulation of biosynthetic process; is a positive regulation of glucose metabolic process
Regulates: positively regulates gluconeogenesis
Aspect: biological process
Evidence codes: IBA biological aspect of ancestor; IEA electronic annotation; ISS sequence or structural similarity

Genes annotated directly (5):
- PRKAG1 (protein kinase AMP-activated non-catalytic subunit gamma 1): involved in, IBA
- PRKAG3 (protein kinase AMP-activated non-catalytic subunit gamma 3): involved in, IBA
- NNMT (nicotinamide N-methyltransferase): involved in, IEA; ISS
- GCG (glucagon): involved in, IBA
- FOXO1 (forkhead box O1): involved in, ISS; IBA; IEA

Genes annotated directly: involved in, IEA (4):
CTDSPL2 CREB1 PPARGC1A CRY1
